Organism: Homo sapiens
Source: miEAA, NPInter mature

microRNAs (1):
hsa-miR-106a-3p

microRNA set: RP11-294O2.2
